Organism: Mus musculus
Source: Alliance of Genome Resources disease annotations
Evidence codes: IEA electronic annotation; TAS traceable author statement

Associated genes (60):
- Cd40 (CD40 antigen): marker via orthology, IEA based on CD40 (Hsa)
- Ace (angiotensin I converting enzyme): implicated via orthology, IEA based on ACE (Hsa)
- Mir29b-1 (microRNA 29b-1): marker via orthology, IEA based on MIR29B1 (Hsa)
- Ppbp (pro-platelet basic protein): marker via orthology, IEA based on PPBP (Hsa)
- Ren2 (renin 2 tandem duplication of Ren1): marker via orthology, IEA based on REN (Hsa)
- Hif1a (hypoxia inducible factor 1, alpha subunit): marker via orthology, IEA based on HIF1A (Hsa)
- Gpx3 (glutathione peroxidase 3): marker via orthology, IEA based on GPX3 (Hsa)
- Agtr1a (angiotensin II receptor, type 1a): marker via orthology, IEA based on AGTR1 (Hsa)
- Tlr2 (toll-like receptor 2): marker via orthology, IEA based on TLR2 (Hsa)
- Ank2 (ankyrin 2, brain): implicated via orthology, IEA based on ANK2 (Hsa)
- Tnf (tumor necrosis factor): marker via orthology, IEA based on TNF (Hsa)
- Agt (angiotensinogen): implicated via orthology, IEA based on AGT (Hsa)
- Ager (advanced glycosylation end product-specific receptor): marker via orthology, IEA based on AGER (Hsa)
- Isl1 (ISL1 transcription factor, LIM/homeodomain): implicated via orthology, IEA based on ISL1 (Hsa)
- Alb (albumin): marker via orthology, IEA based on ALB (Hsa)
- Slc8a1 (solute carrier family 8 (sodium/calcium exchanger), member 1): implicated via orthology, IEA based on slc8a1a (Dre)
- Gja1 (gap junction protein, alpha 1): marker via orthology, IEA based on GJA1 (Hsa), Gja1 (Rno)
- Ren1 (renin 1 structural): marker via orthology, IEA based on REN (Hsa)
- Kcne1 (potassium voltage-gated channel, Isk-related subfamily, member 1): implicated via orthology, IEA based on KCNE1 (Hsa)
- Vegfa (vascular endothelial growth factor A): marker via orthology, IEA based on VEGFA (Hsa)
- Gata5 (GATA binding protein 5): implicated via orthology, IEA based on GATA5 (Hsa)
- Robo1 (roundabout guidance receptor 1): marker via orthology, IEA based on ROBO1 (Hsa)
- Serpine1 (serine (or cysteine) peptidase inhibitor, clade E, member 1): marker via orthology, IEA based on SERPINE1 (Hsa)
- Gsn (gelsolin): implicated via orthology, IEA based on GSN (Hsa)
- Crp (C-reactive protein, pentraxin-related): marker via orthology, IEA based on CRP (Hsa)
- Mmp3 (matrix metallopeptidase 3): implicated via orthology, IEA based on MMP3 (Hsa)
- Edn1 (endothelin 1): marker via orthology, IEA based on EDN1 (Hsa)
- Itgam (integrin alpha M): marker via orthology, IEA based on ITGAM (Hsa)
- Mmp1b (matrix metallopeptidase 1b (interstitial collagenase)): marker via orthology, IEA based on MMP1 (Hsa)
- Cd36 (CD36 molecule): marker via orthology, IEA based on CD36 (Hsa)
- Tcf21 (transcription factor 21): implicated via orthology, IEA based on TCF21 (Hsa)
- Kcnj2 (potassium inwardly-rectifying channel, subfamily J, member 2): marker via orthology, IEA based on KCNJ2 (Hsa)
- Il6 (interleukin 6): marker via orthology, IEA based on IL6 (Hsa)
- Ttn (titin): implicated via orthology, IEA based on ttn.2 (Dre)
- Kcnj5 (potassium inwardly-rectifying channel, subfamily J, member 5): implicated via orthology, IEA based on KCNJ5 (Hsa)
- Cdkn1a (cyclin dependent kinase inhibitor 1A): marker via orthology, IEA based on CDKN1A (Hsa)
- Agtr1b (angiotensin II receptor, type 1b): marker via orthology, IEA based on AGTR1 (Hsa)
- Pth (parathyroid hormone): marker via orthology, IEA based on PTH (Hsa)
- Mmp2 (matrix metallopeptidase 2): marker via orthology, IEA based on MMP2 (Hsa)
- Gja5 (gap junction protein, alpha 5): marker via orthology, IEA based on GJA5 (Hsa)
- Rbm20 (RNA binding motif protein 20): implicated, TAS (Rbm20<em1Hide>) PMID:33110103
- Slit2 (slit guidance ligand 2): marker via orthology, IEA based on SLIT2 (Hsa)
- Tgfb1 (transforming growth factor, beta 1): marker via orthology, IEA based on TGFB1 (Hsa)
- Gp6 (glycoprotein 6 platelet): marker via orthology, IEA based on GP6 (Hsa)
- Mir29a (microRNA 29a): marker via orthology, IEA based on MIR29A (Hsa)
- H19 (H19, imprinted maternally expressed transcript): marker via orthology, IEA based on H19 (Hsa)
- Sod1 (superoxide dismutase 1, soluble): marker via orthology, IEA based on SOD1 (Hsa)
- Mmp9 (matrix metallopeptidase 9): marker via orthology, IEA based on MMP9 (Hsa)
- Hgf (hepatocyte growth factor): marker via orthology, IEA based on HGF (Hsa)
- Apln (apelin): marker via orthology, IEA based on APLN (Hsa)
- Flt1 (FMS-like tyrosine kinase 1): marker via orthology, IEA based on FLT1 (Hsa)
- Il2 (interleukin 2): marker via orthology, IEA based on IL2 (Hsa)
- Cand2 (cullin associated and neddylation dissociated 2 (putative)): implicated via orthology, IEA based on CAND2 (Hsa)
- Vwf (Von Willebrand factor): implicated via orthology, IEA based on VWF (Hsa)
- Kcnq1 (potassium voltage-gated channel, subfamily Q, member 1): implicated via orthology, IEA based on KCNQ1 (Hsa)
- Tfpi (tissue factor pathway inhibitor): marker via orthology, IEA based on Tfpi (Rno)
- Mmp1a (matrix metallopeptidase 1a (interstitial collagenase)): marker via orthology, IEA based on MMP1 (Hsa)
- Agxt2 (alanine-glyoxylate aminotransferase 2): implicated via orthology, IEA based on AGXT2 (Hsa)
- Ptgir (prostaglandin I receptor (IP)): marker via orthology, IEA based on PTGIR (Hsa)
- Kcne2 (potassium voltage-gated channel, Isk-related subfamily, gene 2): implicated via orthology, IEA based on KCNE2 (Hsa)

Further genes annotated to more specific terms (11):
- Scn1b (sodium channel, voltage-gated, type I, beta)
- Scn2b (sodium channel, voltage-gated, type II, beta)
- Nup155 (nucleoporin 155)
- Abcc9 (ATP-binding cassette, sub-family C member 9)
- Scn3b (sodium channel, voltage-gated, type III, beta)
- Scn5a (sodium channel, voltage-gated, type V, alpha)
- Myl4 (myosin, light polypeptide 4)
- Nkx2-6 (NK2 homeobox 6)
- Zfhx3 (zinc finger homeobox 3)
- Kcna5 (potassium voltage-gated channel, shaker-related subfamily, member 5)
- Nppa (natriuretic peptide type A)

Disease: atrial fibrillation
A heart conduction disease that is characterized by uncoordinated electrical activity in the heart's upper chambers (the atria), which causes the heartbeat to become fast and irregular and has symptoms palpitations, weakness, fatigue, lightheadedness, dizziness, confusion, shortness of breath and chest pain.
Identifier: DOID:0060224
Synonyms: A-fib; AFib; atrial fibrillations; auricular fibrillation; auricular fibrillations; persistent atrial fibrillation
Parent terms: is a heart conduction disease; is a Cardiac Arrhythmias
Child terms with annotated genes: familial atrial fibrillation (16)
